GO term: malate transmembrane transporter activity
Species: Xenopus tropicalis
Database: Gene Ontology annotations
Description: Enables the transfer of malate from one side of a membrane to the other. Malate is a chiral hydroxydicarboxylic acid, hydroxybutanedioic acid. The (+) enantiomer is an important intermediate in metabolism as a component of both the TCA cycle and the glyoxylate cycle.
Identifier: GO:0015140
Parent terms: is a C4-dicarboxylate transmembrane transporter activity
Aspect: molecular function
Evidence codes: IBA biological aspect of ancestor

Genes annotated directly (1):
- cd151 (CD151 molecule (Raph blood group)): enables, IBA
